Gene set: EPB41L5
Species: Homo sapiens
Database: Harmonizome dataset Pathway Commons Protein-Protein Interactions
Description: erythrocyte membrane protein band 4.1 like 5.  (NCBI Entrez Gene Database, 57669)
Link: http://www.ncbi.nlm.nih.gov/gene/57669
Set type: interacting protein
Association: protein-protein associations from low-throughput or high-throughput protein-protein interaction data
Measurement: association by data aggregation

Genes (1000):
A1CF, ABI1, ABR, ACAD11, ACAP2, ACSF2, ACTB, ACTC1, ACTN1, ACTN3, ACTR2, ACTR3, ADD3, ADRM1, AGK, AHNAK, AIFM1, AKAP8, AKAP9, ALKBH7, ALYREF, ANAPC5, ANAPC7, ANKFY1, ANKRD30B,
ANXA6, ANXA9, AP1S1, AP2A1, AP2A2, AP2B1, AP2M1, AP3B1, AP3D1, AP3M1, AP3S1, APP, APPL2, ARAF, ARAP3, ARCN1, ARF6, ARFGEF1, ARFGEF2, ARFRP1, ARHGAP1, ARHGAP17, ARHGAP18, ARHGAP8, ARHGEF1,
ARHGEF10L, ARHGEF2, ARHGEF26, ARHGEF7, ARL15, ARL2, ARL5A, ARL6IP1, ARL8B, ARPC2, ARSB, ASB2, ASF1A, ATAD3A, ATG12, ATG2A, ATG3, ATP5F1B, ATP6V0C, ATP6V1A, ATP6V1B2, ATP6V1C2, ATP6V1D, ATP6V1E1, ATP6V1H,
ATP9A, ATR, ATXN2L, BAIAP2, BCAP31, BCLAF1, BICD1, BIN1, BLOC1S1, BLOC1S2, BLOC1S4, BNIP1, BPIFC, BRD8, BRI3BP, BUB3, C19orf53, C1orf116, CAB39, CAD, CALM1, CALR, CAMSAP3, CAPRIN1, CAPZB,
CASK, CCAR1, CCDC106, CCDC59, CCDC86, CCT6A, CDC16, CDC23, CDC42, CDC42BPB, CDC42BPG, CDC42SE2, CDC5L, CDIPT, CDK1, CDK11A, CDK5, CGN, CHD4, CHD8, CHEK1, CHM, CHMP6, CHP1, CIB1,
CIRBP, CISD2, CKAP5, CLASP2, CLCF1, CLCN7, CLN5, CLPB, CLTA, CLTC, CNBP, CNN1, COG3, COG4, COG5, COPB1, COPB2, COPE, COPG2, COPZ1, CPLX1, CPSF6, CPSF7, CPT1A, CSDE1,
CSNK1D, CSNK2A2, CTCF, CTNNB1, CTSA, CTTN, CUX1, CWC15, CWC27, DAZAP1, DBN1, DCAF7, DCTN2, DDX1, DDX17, DDX18, DDX21, DDX27, DDX39A, DDX3X, DDX41, DDX5, DDX50, DDX54, DDX6,
DECR1, DEK, DGKA, DGKQ, DHX15, DHX30, DHX8, DHX9, DIAPH1, DIS3, DKC1, DLGAP4, DNAH2, DNAJA2, DNAJB11, DNAJC9, DNM1L, DNTTIP1, DOCK1, DOCK5, DOCK9, DOP1B, DTNBP1, DUS3L, DUSP3,
DYNC1I2, DYNC1LI1, DYNC1LI2, DYNLL1, DYNLRB1, DYRK1A, ECSIT, EDC4, EEF1A2, EFTUD2, EGFR, EHD1, EHD4, EHHADH, EIF4A1, EIF4B, EIF4G1, EIF4G3, EIF4H, ELAVL1, ELMO3, EML4, EP400, EPB41L2, EPHB2,
ERBB3, ERBIN, ERGIC1, ERGIC2, ERLIN2, ESR1, ESR2, EWSR1, EXOC1, EXOC2, EXOC3, EXOC4, EXOC5, EXOC6, EXOC7, EXOC8, EXOSC1, EXOSC10, EXOSC2, EXOSC4, EXOSC5, EXOSC6, EXOSC7, EXOSC9, EXPH5,
FAM120A, FARP1, FBL, FERMT1, FGD3, FGD4, FIG4, FIP1L1, FLG, FLII, FLNA, FLNB, FLNC, FMR1, FNBP1L, FTSJ3, FUBP1, FUBP3, FUS, FXR1, G3BP1, G3BP2, GADD45GIP1, GALC, GAPVD1,
GBA1, GBF1, GDI2, GFAP, GIGYF1, GLYR1, GM2A, GNA11, GNAQ, GNB1, GNB2, GNB3, GNB4, GNL2, GNL3, GOLGA2, GOLGA3, GOLGA4, GOLGA7, GOLIM4, GOLPH3, GOLPH3L, GOLT1B, GOPC, GOSR1,
GOSR2, GPRC5A, GRTP1, GSK3B, GSN, GSPT1, GTF2I, GTF3C1, GTF3C4, GTF3C5, GTPBP1, GTPBP4, H1-0, H1-2, H1-5, H4C6, HACD3, HAUS1, HAUS3, HAX1, HCFC1, HCFC2, HDAC1, HDAC2, HDLBP,
HEATR4, HGS, HIP1, HIP1R, HLA-B, HNRNPA0, HNRNPA1, HNRNPA1L2, HNRNPA2B1, HNRNPA3, HNRNPAB, HNRNPD, HNRNPDL, HNRNPF, HNRNPK, HNRNPL, HNRNPLL, HNRNPM, HNRNPR, HNRNPU, HNRNPUL1, HOOK1, HOOK2, HP1BP3, HR,
HSPA1B, HSPA5, HSPA6, HSPA8, HSPA9, HSPD1, HTATSF1, HTT, IGF2BP1, IGF2BP3, ILF2, ILF3, ILK, INTS1, IQGAP1, IRF9, IRS1, IST1, ITGB4, ITPK1, JAK1, JUP, KATNAL2, KHDRBS1, KHSRP,
KIF11, KIF5B, KIFC1, KLC1, KLC2, KLC4, KLF5, KNTC1, KRI1, LACTB, LAD1, LAMP1, LAMP2, LAMTOR3, LANCL1, LARP1, LARP4, LAS1L, LEMD3, LIG3, LIN28B, LIN7C, LONP1, LRBA, LRCH1,
LRPPRC, LRRC1, LRRC59, LSG1, LSM14A, LUC7L3, LUZP2, LYAR, LYN, LYZ, MAD2L1, MAP1S, MAP2K2, MAP2K3, MAP2K4, MAP4, MAPK1, MAPK13, MAPK14, MAPK3, MAPK8, MAPKAPK2, MARK2, MATR3, MCM2,
MED1, MED12, MED13, MED14, MED16, MED17, MED23, MED24, MED27, MED4, METTL17, MFN2, MGME1, MIDEAS, MKI67, MOB1B, MOGS, MON2, MOSPD2, MPG, MRPL44, MRPL45, MRPS15, MRPS2, MRPS21,
MRPS22, MRPS23, MRPS27, MRPS31, MRPS5, MRPS9, MSH2, MSH3, MTA2, MTCH1, MTDH, MTOR, MTREX, MVB12A, MVP, MYBBP1A, MYH14, MYH9, MYL6, MYLK2, MYO1B, MYO1C, MYO3B, MYO6, MYOF,
NAAA, NAGLU, NAPA, NAPG, NAT10, NBPF8, NCAPG, NCBP1, NCOA3, NCSTN, NEDD1, NEK6, NEK9, NEU1, NF1, NF2, NHERF2, NIBAN2, NKIRAS2, NONO, NOP2, NOP56, NOP58, NPM1, NRAS,
NRIP1, NSF, NUCLEOLIN, NUDC, NUMA1, NUP153, NUP205, NXF1, OPA1, OSBP, OSBPL11, OSBPL3, OSBPL8, OXSR1, PABPC1, PABPC1L, PABPC3, PABPC5, PABPN1, PACSIN2, PARP1, PARP2, PBRM1, PCBP1, PCID2,
PCTP, PCYOX1, PDCD4, PDS5A, PDS5B, PDZD8, PECR, PEG10, PEG3, PELP1, PES1, PGAM5, PHLDA2, PHLDA3, PICK1, PIK3R1, PIK3R4, PITPNA, PITPNM1, PJA1, PKP3, PLA2G4A, PLEK2, PLEKHA1, PLEKHF2,
PLIN3, PMF1, PNN, POLR1C, POLR2E, POLR2H, POLR3A, POLR3B, POLR3C, POLR3D, POLR3E, POLRMT, POP1, PPM1B, PPP1CA, PPP2R1B, PPP2R2A, PPT1, PRDX3, PRDX4, PREPL, PRKAA1, PRKAB1, PRKAG1, PRKAR2A,
PRKDC, PRKRA, PROSER2, PRP4K, PRPF31, PRPH, PRRC2A, PRRC2C, PSAP, PSEN1, PSIP1, PSMD1, PSPC1, PTBP1, PTCD3, PTK2, PTK2B, PTP4A1, PTPN1, PTPN6, PTPN9, RAB11FIP5, RAB13, RAB18, RAB1A,
RAB1B, RAB20, RAB21, RAB25, RAB2A, RAB35, RAB3GAP2, RAB43, RAB5A, RAB5B, RAB7A, RAB8A, RAB9A, RABL2A, RAC1, RACK1, RALA, RALB, RALY, RANBP1, RANGAP1, RAP1A, RAP1GDS1, RAP2B, RB1,
RBBP4, RBBP7, RBM10, RBM14, RBM19, RBM25, RBM27, RBM28, RBM39, RBM43, RBM47, RBMX, RBMXL2, RBX1, REPS1, RFC1, RFC2, RFC4, RHEB, RHOA, RHOF, RHOG, RHOT1, RHOT2, RIC8A,
RIN1, RINT1, RMDN3, RMND1, RNMT, ROCK1, RPA1, RPA3, RPF2, RPL10, RPL10A, RPL11, RPL13, RPL13A, RPL13AP3, RPL14, RPL15, RPL17, RPL18, RPL18A, RPL19, RPL22, RPL23, RPL23A, RPL24,
RPL27A, RPL29, RPL3, RPL31, RPL32, RPL35, RPL36, RPL36A, RPL36AL, RPL37A, RPL38, RPL3L, RPL4, RPL5, RPL6, RPL7, RPL7A, RPL8, RPLP0, RPN1, RPN2, RPS10, RPS11, RPS12, RPS13,
RPS14, RPS15A, RPS16, RPS18, RPS2, RPS20, RPS23, RPS24, RPS25, RPS26, RPS27L, RPS28, RPS29, RPS3, RPS3A, RPS4X, RPS4Y1, RPS6, RPS6KA1, RPS6KA3, RPS6KA4, RPS6KA5, RPS7, RPS8, RPS9,
RPSA, RRAS, RRAS2, RRBP1, RRP12, RSL1D1, RSU1, RTCB, RTRAF, RUFY1, RUVBL1, RUVBL2, SACK1G, SACM1L, SCAMP1, SCAMP2, SCAMP3, SCAMP4, SCARB2, SCFD2, SCN1A, SCYL1, SCYL2, SDF4, SEC22B,
SEC31A, SEC61A1, SEC61B, SEC61G, SEL1L, SELENBP1, SEPTIN10, SEPTIN11, SEPTIN2, SEPTIN7, SEPTIN8, SEPTIN9, SERBP1, SF3A1, SF3B3, SFPQ, SFT2D2, SGK3, SH2D3A, SH3BP1, SH3GL2, SH3GLB1, SH3GLB2, SHD, SHMT2,
SHOC2, SIGMAR1, SIK3, SIN3A, SIPA1L2, SKI, SKIL, SKP1, SLC25A12, SLC25A3, SLC25A5, SLC25A6, SLC30A9, SLC7A6, SLIRP, SMAD2, SMAD3, SMAD4, SMARCA5, SMARCC2, SMC1A, SMC3, SMC4, SMN2, SMTN,
SMURF2, SNAP23, SNAP29, SNAPIN, SND1, SNF8, SNRNP200, SNRPD1, SNRPD2, SNTB2, SNW1, SNX1, SNX12, SNX13, SNX14, SNX15, SNX17, SNX2, SNX27, SNX3, SNX4, SNX5, SNX6, SNX7, SNX8,
SNX9, SPC25, SPRR1B, SPTAN1, SPTBN1, SQOR, SRP14, SRP9, SRPK1, SRPK2, SRRM1, SRRM2, SRSF1, SRSF2, SRSF3, SRSF4, SRSF5, SRSF6, SRSF7, SSBP1, SSR1, STAM, STARD7, STAT1, STAT3,
STAT5A, STAT5B, STAT6, STAU1, STEAP3, STK38, STK39, STOML2, STRAP, STX12, STX17, STX18, STX3, STX4, STX5, STX7, STXBP2, STXBP3, SUB1, SUPT16H, SUZ12, SYK, SYNCRIP, SYNGAP1, SYNJ2BP,
TAF15, TAGLN2, TAOK1, TAOK3, TAP1, TAP2, TBC1D1, TBC1D10B, TBC1D15, TBC1D17, TBC1D4, TBC1D9B, TBL2, TCOF1, TCP1, TELO2, TEX10, TF, TFAM, TFRC, TGFBRAP1, THOC6, THRAP3, TIA1, TIAL1,
TJP2, TLN1, TM9SF1, TMED1, TNFAIP8, TNK1, TOGARAM1, TOP1, TOP2A, TOP2B, TRA2B, TRAPPC3, TRAPPC4, TRAPPC5, TRIM24, TRIM28, TRIP12, TSC1, TSG101, TSLIG2, TSLIG3A, TSLIG3B, TTC19, TTI1, TUBB,
TUBGCP2, TXLNA, U2AF1, U2AF2, UBAP2L, UBB, UBC, UBTF, UNC45A, UNC93B1, UPF1, URGCP, USE1, USO1, USP10, USP7, USP9X, UTP3, VAC14, VAMP3, VAPA, VAPB, VASP, VAV2, VIM,
VPS11, VPS16, VPS18, VPS25, VPS26A, VPS28, VPS29, VPS33A, VPS33B, VPS35, VPS36, VPS37B, VPS39, VPS45, VPS51, VPS52, VRK1, VTA1, WASH2P, WASHC4, WASHC5, WDFY1, WDFY3, WDR18, WDR36,
WDR62, WLS, WRNIP1, WWP2, XPO4, XPO7, XPOT, XRCC1, XRCC5, XRCC6, XRN2, YBX1, YBX3, YIF1A, YKT6, YTHDF1, YTHDF2, YY1, ZC2HC1A, ZC3HAV1, ZFPL1, ZFYVE9, ZNF787, ZW10, ZWILCH
